Gene list: integrin biosynthetic process
Species: Danio rerio
Database: FishEnrichr library Phenotype GeneRIF Predicted zscore
Set type: genes predicted for the term from their co-expression with genes already linked to it

Genes (60):
- hmcn2 (hemicentin 2)
- tgfb1a (transforming growth factor, beta 1a)
- smyhc1 (slow myosin heavy chain 1)
- col1a1b (collagen, type I, alpha 1b)
- meis1b (Meis homeobox 1 b)
- fgfr2 (fibroblast growth factor receptor 2)
- macf1a (microtubule actin crosslinking factor 1a)
- vwa2 (von Willebrand factor A domain containing 2)
- mmp2 (matrix metallopeptidase 2)
- myo1cb (myosin Ic, paralog b)
- gata4 (GATA binding protein 4)
- flncb (filamin C, gamma b (actin binding protein 280))
- ppp2r3a (protein phosphatase 2, regulatory subunit B'', alpha)
- abrab (actin binding Rho activating protein b)
- frem2a (FRAS1 related extracellular matrix 2a)
- popdc2 (popeye domain cAMP effector 2)
- tgfb2 (transforming growth factor, beta 2)
- mef2ca (myocyte enhancer factor 2ca)
- tbx20 (T-box transcription factor 20)
- col4a6 (collagen, type IV, alpha 6)
- thbs4b (thrombospondin 4b)
- lrp5 (low density lipoprotein receptor-related protein 5)
- ntn2 (netrin 2)
- ptch2 (patched 2)
- lum (lumican)
- cavin1b (caveolae associated protein 1b)
- jag1b (jagged canonical Notch ligand 1b)
- kank2 (KN motif and ankyrin repeat domains 2)
- lama5 (laminin subunit alpha 5)
- itgav (integrin subunit alpha V)
- plod1a (procollagen-lysine, 2-oxoglutarate 5-dioxygenase 1a)
- col12a1b (collagen, type XII, alpha 1b)
- frem3 (Fras1 related extracellular matrix 3)
- cav1 (caveolin 1)
- bhlha9 (basic helix-loop-helix family, member a9)
- myo18ab (myosin XVIIIA b)
- col1a1a (collagen, type I, alpha 1a)
- cdon (cell adhesion associated, oncogene regulated)
- creb3l2 (cAMP responsive element binding protein 3 like 2)
- itgb1a (integrin subunit beta 1a)
- col18a1a (collagen type XVIII alpha 1 chain a)
- myh10 (myosin, heavy chain 10, non-muscle)
- tfap2c (transcription factor AP-2 gamma (activating enhancer binding protein 2 gamma))
- wwtr1 (WW domain containing transcription regulator 1)
- tp63 (tumor protein p63)
- dysf (dysferlin, limb girdle muscular dystrophy 2B (autosomal recessive))
- myh9a (myosin, heavy chain 9a, non-muscle)
- adgra2 (adhesion G protein-coupled receptor A2)
- fras1 (Fraser extracellular matrix complex subunit 1)
- col4a5 (collagen type IV alpha 5 chain)
- smyd1b (SET and MYND domain containing 1b)
- itgb3a (integrin subunit beta 3a)
- myo18aa (myosin XVIIIAa)
- slit3 (slit homolog 3 (Drosophila))
- piezo1 (piezo type mechanosensitive ion channel component 1 (Er blood group))
- fbn3 (fibrillin 3)
- ldb2a (LIM domain binding 2a)
- angptl2b (angiopoietin like 2b)
- erbb2 (erb-b2 receptor tyrosine kinase 2)
- and1 (actinodin1)
